GO term: regulation of viral process
Species: Bos taurus
Database: Gene Ontology annotations
Description: Any process that modulates the rate or extent of the viral life cycle, the set of processes by which a virus reproduces and spreads among hosts.
Identifier: GO:0050792
Parent terms: is a regulation of biological process
Regulates: regulates viral process
Child terms with annotated genes: regulation by virus of viral protein levels in host cell (3); regulation of viral transcription (8); positive regulation of viral process (28); negative regulation of viral process (43); regulation of viral budding via host ESCRT complex (3); regulation of viral life cycle (62); regulation of viral translation (1)
Aspect: biological process
Evidence codes: IMP mutant phenotype

Genes annotated directly (1):
- CSNK2B (casein kinase 2 beta): involved in, IMP PMID:19692545

Further genes annotated to more specific terms (73):
A0A3Q1MA43, ACP2, ADARB1, AICDA, APCS, APOBEC3H, APOBEC3Z1, ARK2N, CCL5, CLEC4G, CNOT7, CXCL8, DHX9, EIF2AK2, FKBP6, HEXIM1, HMGA2, HMOX1, HMOX2, IFIH1, ILF3, INPP5K, ISG15, ISG20, KPNA2,
LARP1, LARP7, LOC100139670, LOC112441484, LOC112444847, LOC786363, MAVS, MBL2, MX1, N4BP1, NECTIN2, NOTCH1, OAS1X, OAS1Y, OAS2, OASL, P4HB, PABPC1, PDE12, PPIA, PPID, PROX1, PTGDS, PTX3, RSAD2,
RSF1, SHFL, SMPD1, SRPK1, TARBP2, TBC1D20, TMEM250, TOP2A, TOP2B, TRIM11, TRIM15, TRIM17, TRIM27, TRIM38, TRIM6, TRIM62, TYRO3, UBP1, VPS37B, VPS4A, ZC3HAV1, ZFP36, ZNFX1
